# double-stranded DNA 5'-3' DNA exonuclease activity

Organism: Aspergillus nidulans FGSC A4
Source: Gene Ontology annotations
Aspect: molecular function
Evidence codes: IEA electronic annotation

Catalysis of the sequential cleavage of mononucleotides from a free 5' terminus of a double-stranded DNA molecule.

Genes annotated directly (1):
- ANIA_00141 (tRNA (uracil(54)-C(5))-methyltransferase): enables, IEA

Identifier: GO:0051908
Synonyms: double-stranded DNA 5'-3' exodeoxyribonuclease activity
Parent terms: is a double-stranded DNA exodeoxyribonuclease activity; is a 5'-3' DNA exonuclease activity
